Organism: Homo sapiens
Source: Gene Ontology annotations
Aspect: biological process
Evidence codes: ISS sequence or structural similarity

Genes annotated directly (1):
- PODXL (podocalyxin like): involved in, ISS

Further genes annotated to more specific terms (57):
SCRIB, PAX8, SEMA4C, OSR1, RALA, TGFB2, SOX9, COBL, MTHFD1, SLC39A12, LRP2, GRHL2, HES5, STIL, PRICKLE1, BCL10, VANGL2, BMP4, MTHFR, IRX3, TRAF6, VASP, EHF, SPRY1, NOG,
GREM1, SIX1, IRX1, KDM2B, GRHL3, FGFR2, DLC1, LMO4, GDNF, IFT122, DVL2, PROX1, GATA3, FUZ, BBS4, CELSR1, TCAP, FOLR1, SOX8, PLXNB2, TGFB1, BMP7, DEAF1, PHACTR4, BMP5,
PTCH1, SKI, MTHFD1L, PAX2, CEP290, IRX2, TSC2

GO term: epithelial tube formation
The developmental process pertaining to the initial formation of an epithelial tube.
Identifier: GO:0072175
Parent terms: is a tube formation; part of epithelial tube morphogenesis
Child terms with annotated genes: embryonic epithelial tube formation (50); otic vesicle formation (5); metanephric tubule formation (4); nephric duct formation (3); endothelial tube formation (2)
